Transcription factor: SKIL (SKI like proto-oncogene)
Species: Homo sapiens
Database: ChEA3, GTEx co-expression library
Content: the 300 genes whose expression follows the factor's most closely across GTEx samples

Co-expressed genes (300):
SPRY4, HNRNPUL2, VPS26B, NR4A3, AFF4, ID3, SMAD7, COL4A4, SLFN11, MFAP4, MAFF, PPIL4, RBMS2, TCIM, SMAD6, RBMS3, NUFIP2, LINC-PINT, WDR83, GRK5, PLEKHG2, OTUB1, VPS33B, FNDC3B, GLIS2,
IP6K1, ATP13A3, CCNL1, LIMS1, MLST8, HEYL, CHSY1, CREB3L2, FTX, DCUN1D3, TSC22D2, TAB1, ESAM, NBEAL1, ECM2, LYSMD3, FMOD, PAFAH1B3, GLT8D2, TSLIG3C, ENG, CALCRL, PTGIR, TBX2, PRPF6,
MAFK, TMEM183A, BTBD19, LRRC32, LUM, LTBP2, ERAL1, WWC2, PRPF19, LIMS1-AS1, NR4A1, FMO2, COL4A3, COL6A6, BMPR2, PABPC4L, PEX11B, ARL13B, CCDC85C, B3GNT4, ARFGAP2, TFPI, GET3, POFUT2, SNAI1,
PPP2R5D, ARL5B, SERTAD1, ASPN, ANTXR1, LSM14B, RAB21, PXDC1, CCDC102B, FBLN5, GADD45B, UACA, LTBP3, RBMS1, BCOR, RNF217, GPRC5A, SMAD3, LATS2, EXT1, IGFBP7, ZFHX3, ADGRL2, RPUSD1, KATNB1,
ADAMTSL3, MIPOL1, N4BP2L2, ZNF696, SCARF2, KIFC2, PITHD1, OMD, ZNF331, HGF, SPTBN2, RNF122, CBFB, PCAT19, TSPAN5, CCN1, B4GALT1, GOLGA7B, CEP250, GEM, MINDY4, ALKBH4, PCOLCE2, GARRE1, ZFP41,
EFEMP1, EPHB1, PRKG1, SLC19A2, LINC00222, EPHA3, RAPH1, HYCC1, SAMD10, ZBTB21, DLC1, TBX2-AS1, GSK3A, PLS3, TNPO2, FOXRED2, KCNK17, POGLUT3, CFH, TRAF6, MRC2, NIF3L1, CKB, SLC16A4, RPS6KA4,
OGN, WIPI2, OLFML1, HBEGF, ZBTB10, STARD8, PLXDC2, EOGT, ASPHD2, ARF5, FARSA, NDRG4, PTK2B, SYNGR1, EOLA2-DT, MSH2, MLF2, CCSAP, PDLIM1, CYBRD1, ABCG4, DNAJC5, PIBF1, SREBF2, ZNF678,
SUGP1, ERG, CAV2, EOLA1-DT, TRIM11, PITPNM3, CSRNP1, SLC12A4, IFRD1, SRGAP3, SLC30A7, STX1B, JUNB, GPR4, DOCK6, PUF60, EHMT2, TMEM204, HMCN1, IER5L, LAS1L, EPAS1, COL4A2-AS2, TMED7, RNF187,
PMS2, NELFB, RBFOX3, NAPA, SOCS4, ADD2, ADGRL1, GXYLT2, ADAMTS1, ZBTB45, C1QTNF5, EMCN, FAM234B, TNFRSF12A, TM4SF1, INMT, KCTD2, APBA2, SLC12A5, PHACTR2, EDNRA, CLEC1A, KIAA0513, PHYHIP, SMC5,
TFAP4, IL15RA, LTBP4, GTF2F1, CHD8, PLSCR4, COX4I2, RHBDL1, SLC35F3, A2M, WBP2, ADAMTSL2, PTGS2, KCNT2, HEG1, CLSTN1, ARID5A, COL4A2-AS1, UBE2D3, TFAP2E, CLIP3, TEF, ATOH8, MIDN, SCN2B,
BCL6B, AGAP2, KCND3, FAM241B, PTPN12, VCAN, SULF1, TINAGL1, DCTN3, CAMK1D, ORC5, NRXN2, ATP6V1G2, TGFB3, BRSK2, PPIC, INHBA, CTSO, SENP3, TRIM9, MSC-AS1, IGLON5, ARHGAP42, NGF, ACSL6,
CLIC2, FOXRED1, ABI3BP, GPI, NFS1, CCNH, DYNC1H1, ELAVL3, STING1, BSN, ZNF835, C1orf35, C11orf96, PRKCZ, ATP2B3, FSD1, FAM131B, GPR12, MAN2B2, SLC8A2, WDR18, CDH22, TTC14, BCL11A, PPP4R2
